# COPII-coated vesicle budding

Organism: Nakaseomyces glabratus CBS 138
Source: Gene Ontology annotations
Aspect: biological process
Evidence codes: IEA electronic annotation

The evagination of an endoplasmic reticulum membrane, resulting in formation of a COPII-coated vesicle.

Genes annotated directly (2):
- CAGL0G09911g: acts upstream of or within, IEA
- CAGL0H00242g: acts upstream of or within, IEA

Identifier: GO:0090114
Parent terms: is a vesicle budding from membrane; part of endoplasmic reticulum to Golgi vesicle-mediated transport
